Compound: Levomilnacipran
Species: Homo sapiens
Database: DSigDB
Evidence: approved drug, PubChem bioassay activity

Targets (3):
- SLC6A4 (solute carrier family 6 member 4): IC50 0.32 uM
- SLC6A3 (solute carrier family 6 member 3): IC50 3.2 uM
- SLC6A2 (solute carrier family 6 member 2): IC50 0.04 uM
